chondroitin sulfate biosynthesis (late stages)
Mus musculus, MouseCyc, ConsensusPathDB

Genes (8):
- Chst12 (carbohydrate sulfotransferase 12)
- Chst3 (carbohydrate sulfotransferase 3)
- Chsy1 (chondroitin sulfate synthase 1)
- Chst7 (carbohydrate sulfotransferase 7)
- Chst15 (carbohydrate sulfotransferase 15)
- Chpf (chondroitin polymerizing factor)
- Chst11 (carbohydrate sulfotransferase 11)
- Chsy3 (chondroitin sulfate synthase 3)
